Organism: Xenopus tropicalis
Source: Alliance of Genome Resources disease annotations
Evidence codes: IEA electronic annotation

Associated genes (1):
- app (amyloid beta precursor protein): implicated via orthology, IEA based on APP (Hsa)

Disease: APP-related cerebral amyloid angiopathy
A cerebral amyloid angiopathy that has material basis in an autosomal dominant mutation of APP on chromosome 21q21.3.
Identifier: DOID:0070028
Synonyms: Cerebral Amyloid Angiopathy, App-Related; Cerebral Hemorrhage with Amyloidosis, Hereditary, Dutch Type; cerebroarterial amyloidosis, APP-related; HCHWAD; hereditary amyloidosis with cerebral hemorrhage, Dutch variant
Parent terms: is a autosomal dominant disease; is a Cerebral Hemorrhage; is a Familial Amyloidosis; is a cerebral amyloid angiopathy
